Organism: Gallus gallus
Source: Gene Ontology annotations
Aspect: molecular function
Evidence codes: IBA biological aspect of ancestor; IEA electronic annotation

Genes annotated directly (2):
- GPHN (gephyrin): enables, IEA
- MTARC1 (mitochondrial amidoxime reducing component 1): enables, IBA; IEA

GO term: nitrate reductase activity
Catalysis of the reaction: nitrite + acceptor = nitrate + reduced acceptor.
Identifier: GO:0008940
Parent terms: is a oxidoreductase activity, acting on other nitrogenous compounds as donors
